# ZBTB48 (zinc finger and BTB domain containing 48)

Organism: Homo sapiens
Source: ChEA3 tissue library, heart
Content: genes co-expressed with the factor in samples of this tissue

Co-expressed genes (300):
YJU2B MAP2K2 LRRC14 CTBP1 RAB40C EIF3G PTDSS2 MUS81 PGAP3 SELENOO DRG2 UCK1 REXO1 INTS15 WRAP73 POLL DHPS FHIP1B CCS FAM193B IGHMBP2 ASPSCR1 ADCK5 TRABD XAB2
INTS11 PNKP ZFTRAF1 C1orf159 ATG4B PPP1R37 INPP5E SGTA MBD1 MRPL43 STRN4 DHX30 CXXC1 SH2B1 PIGQ BRF1 TADA3 GAK ANAPC2 VPS28 CHMP1A DXO BAP1 ERI3 CARS2
GDI1 DPH7 GPS1 RNF31 PMPCA B4GALT3 PRR14 SMPD4 TMEM94 GIT1 AGPAT1 CDK5RAP3 AGAP3 CDK9 UBL7 ZC3H3 TPD52L2 PACS2 ARRDC1 TELO2 POLD2 SART1 GLI4 MED25 EGLN2
CENPT FKBP8 PSMC3 DDAH2 SLC12A9 TRMT2A PAXX WDR83OS ELP6 TNPO2 PIN1 BABAM1 UBALD1 PRKRIP1 NT5C ARF1 RFNG MED15 DNAL4 TBC1D10B VARS2 RBM42 ZFPL1 PPP1CA COG4
TAF6 METTL25B PEX16 RING1 DDX49 NOC2L DHX16 MEPCE SCAF1 TAF6L MIB2 RGL2 FAAP100 PPP2R5D PPP5C PUF60 CDC37 MAP2K7 LRCH4 TOP3B KLHDC4 PSMD3 LRRC75B BAG6 NAXD
GSK3A ZNF276 POLDIP3 INTS1 SSU72 SF3B5 TBC1D13 TYK2 MLST8 FBXL12 CDIPT RXRB DGCR6L SUPT5H MPND SIRT6 PCED1A TRIM3 PRPF6 USP20 THAP4 MBD3 MZF1 GIGYF1 PYGO2
HRAS SCRIB TMEM86B CD2BP2 B4GALT2 SPSB3 CCAR2 NKIRAS2 TSSC4 RUSF1 CHKB FPGS ANKS3 R3HDM4 MRPL28 OXLD1 PEF1 TESK1 MED22 STARD3 NFKBIL1 GPKOW NOSIP CCDC97 LIME1
RHOT2 SMG5 ERCC1 NPEPL1 PIDD1 ZNF580 RNPS1 MED29 DUS1L TMEM201 ERCC3 PRRC2A POLG ACTR1B TUBGCP2 CUEDC2 AKT2 FAM234A MKS1 CRTC1 AKAP17A FIZ1 ZNF783 AUP1 LZTR1
DPM2 ERF TRMU TMEM222 CNPY3 CTDSP1 B3GAT3 WASH2P ADAMTS13 RABEP2 GORASP1 BRAT1 ARF5 ACAP3 TBCB STX10 NELFB DECR2 CHMP7 GET4 COASY HEXD TBCD GPSM1 COMMD4
SIVA1 TECR ZNHIT1 FAM3A SERTAD3 TUBG2 RPL35 TRIR BAK1 SPPL2B FASTK PCIF1 MTG1 UNK CCDC106 KLHL22 IRF2BP1 COQ8B MTCH1 CDC34 ZNF319 RFXANK TJAP1 DTX3 MUM1
SGSM3 WASH3P SEC24C ITPA PSMB4 PSMD13 ZMYND19 RHBDD3 QTRT1 SKIC2 PPIL2 PRKAR1B PPOX FAM229A SRF UCKL1 MVB12A OSBPL7 NELFCD ARL16 ABHD12 SETD1A MGRN1 NHP2 BANF1
RECQL5 TCEA2 ZNF512B METTL26 VPS4A TATDN2 AAMP IP6K1 MCRIP1 MAPK8IP3 UBAC2 PEMT TPRN AGER MAP1S NMRAL1 ZNF408 CD320 STX5 CLASRP TAB1 FAM50A CLPP PTPA REPIN1
